# positive regulation of autophagic cell death

Organism: Gallus gallus
Source: Gene Ontology annotations
Aspect: biological process
Evidence codes: IEA electronic annotation

Any process that activates or increases the frequency, rate or extent of autophagic cell death.

Genes annotated directly (1):
- DAPK1 (death-associated protein kinase 1): involved in, IEA

Identifier: GO:1904094
Synonyms: positive regulation of programmed cell death by macroautophagy; up regulation of autophagic cell death; up regulation of programmed cell death by macroautophagy; up-regulation of autophagic cell death; up-regulation of programmed cell death by macroautophagy; upregulation of autophagic cell death
Parent terms: is a positive regulation of programmed cell death; is a regulation of autophagic cell death
Regulates: positively regulates autophagic cell death
